Organism: Homo sapiens
Source: miEAA, GO Annotations indirect mature

microRNAs (83):
- hsa-miR-708-5p
- hsa-miR-155-5p
- hsa-miR-7160-5p
- hsa-miR-145-5p
- hsa-miR-532-3p
- hsa-miR-4664-5p
- hsa-miR-342-5p
- hsa-miR-145-3p
- hsa-miR-95-5p
- hsa-miR-15b-5p
- hsa-miR-200a-3p
- hsa-miR-424-5p
- hsa-miR-3156-3p
- hsa-let-7e-5p
- hsa-miR-29b-1-5p
- hsa-miR-10a-5p
- hsa-miR-495-3p
- hsa-miR-3529-3p
- hsa-miR-193b-3p
- hsa-miR-4796-3p
- hsa-miR-15a-5p
- hsa-miR-17-5p
- hsa-miR-6069
- hsa-miR-520h
- hsa-miR-4728-5p
- hsa-miR-92b-3p
- hsa-miR-335-5p
- hsa-miR-6782-5p
- hsa-miR-7-1-3p
- hsa-miR-4286
- hsa-miR-4663
- hsa-miR-613
- hsa-miR-4524b-3p
- hsa-miR-18a-3p
- hsa-miR-484
- hsa-miR-4668-5p
- hsa-miR-342-3p
- hsa-miR-4725-3p
- hsa-miR-520g-3p
- hsa-miR-4271
- hsa-miR-142-5p
- hsa-miR-7108-5p
- hsa-miR-483-3p
- hsa-miR-6749-3p
- hsa-miR-10b-5p
- hsa-miR-143-3p
- hsa-miR-378a-3p
- hsa-miR-6883-5p
- hsa-miR-16-5p
- hsa-miR-744-5p
- hsa-miR-4290
- hsa-miR-5688
- hsa-miR-6794-5p
- hsa-miR-93-3p
- hsa-miR-195-5p
- hsa-miR-6785-5p
- hsa-miR-323a-3p
- hsa-miR-18a-5p
- hsa-miR-25-3p
- hsa-miR-4743-5p
- hsa-miR-199a-5p
- hsa-miR-590-5p
- hsa-miR-128-3p
- hsa-miR-3177-3p
- hsa-miR-149-3p
- hsa-miR-497-5p
- hsa-miR-6783-5p
- hsa-miR-33a-5p
- hsa-miR-663b
- hsa-miR-206
- hsa-miR-23a-3p
- hsa-let-7c-5p
- hsa-miR-8077
- hsa-miR-6780b-5p
- hsa-miR-185-5p
- hsa-miR-4716-3p
- hsa-miR-671-5p
- hsa-miR-23b-5p
- hsa-miR-4301
- hsa-miR-491-5p
- hsa-miR-4524a-3p
- hsa-miR-4474-3p
- hsa-miR-7-2-3p

microRNA set: sterol response element binding (GO:0032810)
